Organism: Candida tropicalis MYA-3404
Source: Gene Ontology annotations
Aspect: molecular function
Evidence codes: IEA electronic annotation

Genes annotated directly: enables, IEA (22):
- AGE1 (Age1p)
- BEM3 (Bem3p)
- BOI2 (Boi2p)
- CDC24 (Rho family guanine nucleotide exchange factor)
- CLA4 (serine/threonine protein kinase)
- CTRG_00088 (uncharacterized protein)
- CTRG_03455 (uncharacterized protein)
- CTRG_03734 (uncharacterized protein)
- CTRG_04036 (uncharacterized protein)
- CTRG_04562 (uncharacterized protein)
- CTRG_05446 (uncharacterized protein)
- CTRG_05464 (uncharacterized protein)
- CTRG_06149 (uncharacterized protein)
- CTRG_06225 (Arf family guanine nucleotide exchange factor)
- GIN4 (protein kinase)
- INT1 (Int1p)
- OSH3 (oxysterol-binding protein related protein)
- PLD1 (phospholipase D)
- SLA2 (Sla2p)
- SLM2 (phosphatidylinositol 4,5-bisphosphate-binding protein)
- TUS1 (Rho family guanine nucleotide exchange factor)
- UGT51C1 (Ugt51c1p)

Further genes annotated to more specific terms (1):
VPS36

GO term: phospholipid binding
Binding to a phospholipid, a class of lipids containing phosphoric acid as a mono- or diester.
Identifier: GO:0005543
Parent terms: is a lipid binding
Child terms with annotated genes: 1-phosphatidylinositol binding (1); phosphatidylinositol phosphate binding (2)
